# Hepatic cystic hamartoma

Organism: Homo sapiens
Source: Enrichr library Rare Diseases AutoRIF ARCHS4 Predictions
Set type: genes associated with a disease
Resource: https://amp.pharm.mssm.edu/geneshot/

Genes (200):
ABL1, ACADVL, ACIN1, ACTN4, ADCY6, ADD1, AGPAT3, AKT1, ANAPC2, ANKRD52, ARFGAP1, ARHGAP35, ARHGEF16, ARHGEF17, ATN1, ATP2A2, ATP8B1, ATXN2L, B3GNT3, BLTP2, CANT1, CAPN15, CAPN5, CDC42BPB, CDC42BPG,
CDC42EP5, CDH17, CDX1, CEP170B, CES3, CGN, CIC, CICP14, CLRN3, CLUH, CNNM4, CNOT12, COL16A1, CTNND1, DAB2IP, DAG1, DDX17, DNM2, DOCK6, DVL3, ELF3, ENGASE, ENTPD8, EPCAM, EPS8L2,
EPS8L3, ERBB3, ESRRA, FABP1, FAM3D, FCGBP, FUT3, GAK, GANAB, GBF1, GNA11, GPA33, GUCY2C, H6PD, HDLBP, HECTD4, HERC2, HNF4A, HNRNPUL1, HSD11B2, HTT, HUWE1, INF2, INPPL1, INTS1,
INTS3, ISX, ITPR3, KDM5C, KIF1C, KMT2B, KMT2D, KRT20, LAMB2, LENG8, LGALS4, LRP1, LRP5, LTBP3, LTBP4, MAN2C1, MAPK8IP3, MAST2, MAVS, MGAT4B, MIB2, MICAL3, MICALL2, MINK1, MISP,
MLEC, MLLT6, MLXIP, MOGS, MPRIP, MST1R, MTCL2, MTMR11, MUC13, MUC3A, MYH14, MYO15B, MYO18A, MYO1C, MYO1D, MYO5B, NBL1, NCOR2, NDST1, NEURL1B, NFE2L1, NFIC, NHERF4, NHSL3, NID1,
NOP9, NPIPA1, NUCB1, NUMA1, OGDH, PCNX3, PDGFRB, PHGR1, PHRF1, PKD1P1, PLCB3, PLXNB1, PLXNB2, PPP1R12C, PRPF8, PRR12, PRR15L, PRRC2A, PRRC2B, PRSS8, RAI1, REPIN1, RERE, RP11-1212A22.1, RP11-958N24.1,
RRBP1, RUSF1, SBF1, SCRIB, SEC16A, SH3D19, SH3GLB2, SH3PXD2A, SKI, SLC12A4, SLC12A7, SLC26A3, SLC38A10, SLC9A3, SMG5, SMTN, SNRNP70, SNX33, SPTBN1, SRCAP, SREBF2, SRRM2, ST14, SUPT6H, SYMPK,
SYNPO, TAF1C, TAOK2, TBC1D9B, TJP3, TMEM259, TMEM54, TMEM63A, TMEM94, TNRC18, TNS1, TNS2, TOM1L2, TPCN1, TRIO, TRRAP, TSPAN8, UBR4, UPF1, USH1C, VPS13D, WNK2, ZC3H7B, ZMIZ2, ZSWIM8
